# GATA3 (GATA binding protein 3)

Organism: Homo sapiens
Source: ChEA3 tissue library, osteoblast
Content: genes co-expressed with the factor in samples of this tissue

Co-expressed genes (300):
LIN28B, C19orf33, ARHGAP4, KIF26A, TBX1, FOXO6, PLPPR3, CHRNA1, MSI2, AMH, PNMT, KRT8, TNNC1, SLAIN1, NNAT, GZMB, LHX1, ALPK3, CBFA2T3, NKAIN4, WNT3A, DUSP9, EPHA7, ACTA1, CABP7,
SDK1, KCNQ4, ELAVL2, KLHL41, L1CAM, B4GALNT4, SFRP5, NPY1R, MYBPH, MSTN, PRRT4, FNDC5, TMEM88, MMP9, ACTC1, F13A1, KCNH2, MATN3, SHD, MAPK15, GPR179, MYL11, CYP4F32P, GAGE12C, GAGE12D,
LA16C-349E11.1, MAGEB2, PPP1R26P3, RP1-66C13.4, RP11-408E5.4, RPL7P3, TRIM51BP, AC006548.26, AC073464.11, AP000362.1, CASP1P1, CH17-60O17.1, CH17-60O17.4, CTD-2272G21.1, CTD-2526L21.2, CTD-2587H24.4, CTD-2651B20.2, DUX4L10, DUX4L11, DUX4L14, DUX4L15, ENSAP3, FAM8A3P, FGFR1OP2P1, GKN3P,
HBZ, HMGB1P29, IGHV3-42, IGHV3-79, IGLV3-29, IGLV7-46, KRTAP8-2P, MGAT2P1, MRPL50P1, MTCO2P4, MYCLP2, NCOR1P3, OR8S21P, PPP1R2P5, RP11-1149M3.2, RP11-130N24.2, RP11-16F15.4, RP11-179A10.3, RP11-197B12.1, RP11-294C11.11, RP11-294C11.3, RP11-300I6.5, RP11-366M4.14, RP11-432M8.19, RP11-544M22.3,
RP11-636N17.1, RP11-983G14.2, RP4-607J2.1, RPP40P2, SSR1P2, TRBV12-2, TRIM43CP, UGT1A5, UNCX, USP17L12, USP17L21, VDAC1P12, VN1R91P, MYOD1, VGLL2, IRS4, GATA5, MYF5, OR10R3P, RP6-24A23.6, RAPSN, TNNI1, RP11-320N7.1, MEPE, PAX7,
AC006022.4, AF238380.8, FAM166AP1, FGF4, FIGLA, IL6RP1, MS4A13, OR7E83P, RP11-230C9.1, RP5-1100H13.3, RP5-831C21.1, SPIC, TRIM49D1, YY1P1, RP1-302G2.5, C6orf15, WT1, MYMK, NCAPGP2, TAC3, MYH7, XAGE1A, CHRND, HOXB8, MYL1,
LBX1, BECN2, UTF1, FITM1, NPY5R, MYL2, CD37, MYOG, NKX2-1, BPIFA1, TCAP, SOX8, SMYD1, CIR1P2, GALNT13, ADGRA1, TNNT2, POU4F1, NOP56P2, MYBPC1, PAGE2, WSCD1, PITX3, HOXB6, EN2,
KCNQ2, GABRA3, AVPR2, CDH15, MAGEB6, ASB5, CDX2, NGFR, OR2W3, PRAME, BEND4, HOXB5, MNX1, HOXB9, NKX2-4, UTS2R, MEGF10, NES, CAMKV, MYO18B, LHX6, CT45A10, RP11-775A1.2, SBK2, XIRP2,
RP11-723C11.2, SAGE1, PRR35, KLK8, DUSP13B, HOXB3, SOX21, SGCA, FOXD3, NKX3-2, DUX4L13, GH2, IGHVII-65-1, LRRC17, CAV3, FLT4, NRAP, SP9, ARPP21, HMX1, LRCH4, IGF2BP1, RASGRF1, MB, PRF1,
TCF15, CHRNG, HOOK1, CKM, MAGEA2, TNFRSF13C, IGFBPL1, GATA4, KLHL40, HS3ST5, JPH1, MAGEA1, VANGL2, EPHA8, HEY1, PAGE5, MPO, TNNT3, TESC, PDGFB, PLEKHG3, MYO3A, CPSF1P1, YBX2, CHRNB1,
SLITRK5, NPY, CACNA2D4, OLIG2, TRGV2, AC079987.2, RP13-26D14.2, FGFR4, TRIM58, MGAT5B, GRIN3B, STAG3L1, FAM163B, RBFOX1, CORO7, TMEM108, ACTB, ELMOD1, GATM, EFNA2, MAGEA4, MUSK, NOL4L, ZBED10P, CHRNA4,
BRSK2, UNC5CL, ADM5, ADGRG6, LTK, PIK3AP1, COL4A6, MYF6, TP73, FXYD6, DGCR6, SYCP2L, JAG2, ARHGAP40, POU3F2, VASH2, RP1-85D24.1, PVALEF, SLC35F1, CCDC88C, MYL4, KRT80, RTN4R, RAB15, MCRIP2P1
